Organism: Homo sapiens
Source: Enrichr library Virus-Host PPI P-HIPSTer 2020
Set type: human proteins that interact, or are predicted to interact, with a virus or viral protein
Resource: http://phipster.org/

Genes (55):
B2M BAG3 BRCA1 CD8A DAAM1 DIAPH1 ENAH EVL EZR FASLG FN1 GRB2 HLA-A HLA-B HLA-C HLA-DMA HLA-DPA1 HLA-DQA1 HLA-DQA2 HLA-DRA HLA-DRB1 HLA-DRB3 HLA-E HLA-F HLA-G
HLA-H ITGA4 KIR3DS1 LILRB1 LILRB2 MICA PDE4D PFAS PSMD4 RAET1G RAET1L RB1 RBL1 RBL2 SFN SMAD3 SRC SRPK2 STAT1 STAT3 ULBP2 VARS1 VCAM1 WASF1 YWHAB
YWHAE YWHAG YWHAH YWHAQ YWHAZ

Set: Human adenovirus 58 18.4 kDa protein (gene: E3)
